# RP11-718G2.3

Organism: Homo sapiens
Source: miEAA, NPInter mature

microRNAs (1):
hsa-miR-106a-3p
